Mature endothelial cell, Blood
Homo sapiens, CellMarker 2.0

Cell Ontology: CL:0000115
Papers: Segregation of late outgrowth endothelial cells into functional endothelial CD34- and progenitor-like CD34+ cell populations. Angiogenesis 2014 (PMID 25269667)
Tissue: Blood
Condition: normal

Marker genes (1):
- CD34 (CD34 molecule): experiment (PMID 25269667)
